# metallopeptidase activity

Organism: Aspergillus nidulans FGSC A4
Source: Gene Ontology annotations
Aspect: molecular function
Evidence codes: IBA biological aspect of ancestor; IEA electronic annotation

Catalysis of the hydrolysis of peptide bonds by a mechanism in which water acts as a nucleophile, one or two metal ions hold the water molecule in place, and charged amino acid side chains are ligands for the metal ions.

Genes annotated directly (1):
- ANIA_00304 (metalloendopeptidase WSS1): enables, IBA

Genes annotated directly: enables, IEA (18):
admA admB AN3393 AN5812 AN7962 ANIA_01638 ANIA_03091 ANIA_03959 ANIA_04282 ANIA_05101 ANIA_06426 ANIA_08044 ANIA_08132 ANIA_08312 ANIA_08315 ANIA_10381 ANIA_10540 aspnd1

Further genes annotated to more specific terms (35):
- ampp (aminopeptidase P)
- AN0369
- AN0832
- AN10522
- AN1270
- AN4404
- ANIA_00224 (dipeptidase)
- ANIA_00747 (mitochondrial processing peptidase)
- ANIA_01104 (mitochondrial-processing protease subunit alpha)
- ANIA_01582 (M24 family metallopeptidase)
- ANIA_01780 (aminopeptidase)
- ANIA_01850 (metalloendopeptidase)
- ANIA_03003 (putative endosome-associated ubiquitin isopeptidase (AmsH))
- ANIA_03459 (metallodipeptidase)
- ANIA_03918 (uncharacterized protein)
- ANIA_04492 (proteasome regulatory particle lid subunit RPN11)
- ANIA_04557 (ATP-dependent metallopeptidase FtsH/Yme1/Tma family protein)
- ANIA_05199 (methionine aminopeptidase MAP1)
- ANIA_05588 (i-AAA protease YME1)
- ANIA_06528 (CAAX prenyl protease)
- ANIA_06641 (uncharacterized protein)
- ANIA_07121 (M14 family metallopeptidase)
- ANIA_08445 (M28 family metallopeptidase)
- ANIA_10182 (eukaryotic translation initiation factor 3 subunit F)
- ANIA_10351 (M18 family aminopeptidase)
- ANIA_10986 (M20 family metallopeptidase)
- ANIA_11070 (M18 family aminopeptidase)
- ANIA_11231 (zinc metalloprotease)
- atp23
- cps1 (Gly-Xaa carboxypeptidase)
- csnE (protein csnE)
- cym1 (pitrilysin family metalloprotease cym1)
- fpaI (putative methionine aminopeptidase, type I)
- lap1 (putative aminopeptidase lap1)
- pepP

Identifier: GO:0008237
Parent terms: is a peptidase activity
Child terms with annotated genes: metalloendopeptidase activity (18); metalloexopeptidase activity (24); metal-dependent deubiquitinase activity (5)
